Organism: Schizosaccharomyces pombe
Source: Gene Ontology annotations
Aspect: molecular function
Evidence codes: IBA biological aspect of ancestor; IEA electronic annotation; ISO sequence orthology; TAS traceable author statement

Genes annotated directly (9):
- vma5 (V-type ATPase V1 subunit C): enables, IEA; IBA
- vma2 (H(+)-transporting V1 sector ATPase subunit B): enables, IEA; ISO
- vma11 (V-type ATPase V0 proteolipid subunit vma11): enables, IEA; ISO
- vma10 (V-type ATPase V1 domain subunit G): contributes to, ISO | enables, IEA
- vma7 (V-type ATPase V1 subunit F): enables, IEA; ISO
- vma3 (V-type ATPase V0 subunit c (proteolipid subunit)): enables, TAS PMID:14735354; IEA
- vma13 (V-type ATPase V1 subunit H): enables, IEA
- vma16 (V-type ATPase V0 subunit c''): contributes to, ISO | enables, IEA
- vma4 (V-type ATPase V1 subunit E): enables, IEA; IBA

Genes annotated directly: contributes to, IBA | enables, IEA (5):
- vma1 (V-type ATPase V1 domain-containing subunit A)
- vma6 (V-type ATPase V0 subunit d)
- vma8 (V-type ATPase V1 subunit D)
- vma9 (V-type ATPase V0 subunit e)
- vph1 (V-type ATPase V0 subunit a)

GO term: proton-transporting ATPase activity, rotational mechanism
Enables the transfer of protons from one side of a membrane to the other by a rotational mechanism according to the reaction: ATP + H2O + 4 H+(in) => ADP + phosphate + 5 H+(out).
Identifier: GO:0046961
Synonyms: hydrogen ion transporting ATPase activity, rotational mechanism
Parent terms: is a proton transmembrane transporter activity; is a ATPase-coupled monoatomic cation transmembrane transporter activity; is a ATPase activity, coupled to transmembrane movement of ions, rotational mechanism
